# hereditary diffuse leukoencephalopathy with axonal spheroids and pigmented glia

Organism: Homo sapiens
Source: GenCC gene-disease validity submissions

Genes (2):
- CSF1R (colony stimulating factor 1 receptor): definitive (autosomal dominant, Ambry Genetics); strong (autosomal dominant, Genomics England PanelApp); supportive (autosomal dominant, Orphanet) PMID:22197934
- AARS2 (alanyl-tRNA synthetase 2, mitochondrial): supportive (autosomal dominant, Orphanet) PMID:27749956

Identifier: MONDO:0009096
